# ZNF579 (zinc finger protein 579)

Organism: Homo sapiens
Source: ChEA3 tissue library, urinary
Content: genes co-expressed with the factor in samples of this tissue

Co-expressed genes (300):
ZNF865, REXO1, ZNF787, FBRSL1, IRF2BP1, FIZ1, MAP2K7, MED25, SOX12, ZNF580, PIAS4, CSNK1G2, MLLT1, BTBD2, OTUD5, ARHGAP39, DCAF15, RFX1, TBKBP1, ZDHHC8, PRKCSH, SSBP4, MED16, POLRMT, NAT14,
TMEM259, BICRA, SCAF1, CBX8, CTXN1, SART1, XAB2, BRAT1, CBARP, CRTC1, RBM10, FOXP4, RFNG, NRTN, CDK11B, MAP2K2, ABHD17A, CIC, RING1, ZNF358, DVL1, ADAT3, TAF6L, TCF3, ZBTB17,
CTB-50L17.10, FAM171A2, PTMS, MEPCE, PELP1, RCE1, ZNF784, H1-10, SAMD1, CLASRP, ZNF444, INTS15, DOT1L, MIIP, RAB11B, LMF2, STRN4, MTA1, ZNF775, WIZ, TMEM201, RTN4R, B3GAT3, FBRS, PTDSS2,
USF2, ERF, PCED1A, ABHD8, FGD1, RXRB, GDI1, DYRK1B, GNL1, SPINDOC, FZR1, YJU2B, TESK1, ZFPM1, REPIN1, USP20, MBD3, TMUB1, DUSP8, CEP131, MVB12A, GSK3A, NELFB, SIX5, CCHCR1,
MAP3K10, TMEM240, PAK4, MAP1S, SIRT6, ARHGDIA, HMG20B, TRIM28, SUPT5H, MEX3D, LONP1, PRR36, MAMSTR, SH2B2, GMEB2, DXO, MEN1, SNAPC4, PRKRIP1, HSPBP1, SPPL2B, RHOT2, SF3A2, INTS1, CPSF1,
KLC2, PCSK4, DVL2, HSF1, ADGRL1, ATN1, NLGN2, INPPL1, SRRT, TAF6, ZNF316, ZNF777, PIDD1, SGTA, EBF4, BAG6, C2CD4C, PTOV1, STK11, TRIR, EIF3G, BAP1, BRSK1, PRR14, ISYNA1,
ZNF503, NFKBIL1, ATP13A1, NPDC1, AKAP17A, LRRC4B, LEMD2, SRF, SYMPK, TELO2, KLF16, CCDC106, PRR7, ANKRD13B, U2AF2, PNKP, ENKD1, ADAMTS13, NR2F6, ANO8, CC2D1A, ZC3H3, CAPN10, TSC22D4, DYNC2I2,
MYPOP, PRR12, UNK, ZNF467, PPP1R12C, TP53I13, ZSWIM9, AP3D1, UBALD1, SPSB3, CAMSAP3, SELENOO, RAVER1, PTPN23, SF1, ZNF837, INAFM1, PICK1, GPSM1, FASTK, ATG4D, PIK3R2, SDF4, RANBP3, GGT7,
ACD, CNOT3, NCKAP5L, HES4, PHRF1, ZMIZ2, ZNF428, PIP5K1C, FXR2, CHERP, MEGF8, SNRNP70, GET4, TMEM161A, TYK2, CDC37, TAF1C, FBXL19, RNF208, EHMT2, CDC34, SAMD11, TRAPPC14, PEX14, SDR39U1,
ATG4B, DRD4, CACTIN, NECTIN2, RHPN1, UBE2J2, CCDC102A, CRTC2, DDX54, CNTROB, DENND4B, AXIN1, SETD1A, SMARCA4, GIGYF1, DOHH, CTU1, MAPK7, WDR18, B3GALT6, GRIN3B, YIPF2, KIAA2013, MTSS2, CCDC22,
FAAP100, GPR137, FKBP8, PCGF2, RBM42, H2AX, FUZ, CIZ1, MLF2, SIN3B, CAPN15, TAB1, GLI4, ARFGAP1, KAT2A, AKAP8L, STARD3, PRRC2A, LRFN4, TPRN, SCRIB, DHX34, PPP2R3B, TCEA2, ZBTB22,
MEF2B, ZNF668, CASKIN1, EVI5L, XRCC1, ZNF653, SUGP1, WASHC1, RARA, MED24, NELFA, TUT1, DUS3L, EGLN2, KHSRP, NACC1, CLSTN1, OGFR, INO80E, POLD1, PCIF1, GIT1, TMEM121, NDOR1, PIGQ
